# lateral element

Organism: Gallus gallus
Source: Gene Ontology annotations
Aspect: cellular component
Evidence codes: IBA biological aspect of ancestor; IEA electronic annotation

A proteinaceous core found between sister chromatids during meiotic prophase.

Genes annotated directly (3):
- A0A8V0YA49: is active in, IBA
- A0A8V1A0G1: is active in, IBA
- MEI4 (meiotic double-stranded break formation protein 4): is active in, IBA | located in, IEA

Genes annotated directly: located in, IEA (9):
- SMC1B (structural maintenance of chromosomes 1B)
- DMC1 (DNA meiotic recombinase 1)
- RAD21L1 (RAD21 cohesin complex component like 1)
- RPA1 (replication protein A1)
- BRCA1 (BRCA1 DNA repair associated)
- BLM (Bloom syndrome RecQ like helicase)
- RAD51 (RAD51 recombinase)
- SMC3 (structural maintenance of chromosomes 3)
- BRCA2 (BRCA2, DNA repair associated)

Identifier: GO:0000800
Synonyms: axial element
Parent terms: is a cellular anatomical structure; part of synaptonemal complex
